Melatonin metabolism and effects
Homo sapiens, miEAA, miRPathDB WikiPathways mature

microRNAs (41):
- hsa-miR-1246
- hsa-miR-1279
- hsa-miR-1290
- hsa-miR-135a-5p
- hsa-miR-135b-5p
- hsa-miR-138-5p
- hsa-miR-142-3p
- hsa-miR-146a-5p
- hsa-miR-146b-3p
- hsa-miR-146b-5p
- hsa-miR-182-5p
- hsa-miR-199a-5p
- hsa-miR-200c-3p
- hsa-miR-203a-3p
- hsa-miR-21-3p
- hsa-miR-21-5p
- hsa-miR-27a-3p
- hsa-miR-29a-3p
- hsa-miR-339-3p
- hsa-miR-34a-3p
- hsa-miR-34c-3p
- hsa-miR-3680-3p
- hsa-miR-370-5p
- hsa-miR-3974
- hsa-miR-450b-5p
- hsa-miR-4677-3p
- hsa-miR-4787-5p
- hsa-miR-5000-5p
- hsa-miR-507
- hsa-miR-520g-5p
- hsa-miR-557
- hsa-miR-593-5p
- hsa-miR-6765-5p
- hsa-miR-6772-3p
- hsa-miR-6825-5p
- hsa-miR-6886-3p
- hsa-miR-876-5p
- hsa-miR-9-3p
- hsa-miR-9-5p
- hsa-miR-938
- hsa-miR-96-5p
